Organism: Mus musculus
Source: Alliance of Genome Resources disease annotations
Evidence codes: IEA electronic annotation

Associated genes (1):
- Slc45a2 (solute carrier family 45, member 2): implicated via orthology, IEA based on SLC45A2 (Hsa)

Disease: oculocutaneous albinism type IV
An oculocutaneous albinism that has material basis in an autosomal recessive mutation of the SLC45A2 gene on chromosome 5p13.2.
Identifier: DOID:0070098
Synonyms: OCA4; oculocutaneous albinism type 4
Parent terms: is a Nonsyndromic Oculocutaneous Albinism
